Set: Iatrogenic hypotension
Species: Homo sapiens
Database: Enrichr library PheWeb 2019
Set type: genes mapped to variants associated with a trait
Resource: http://pheweb.sph.umich.edu/

Genes (21):
BATF3, CAGE1, CDH9, CXCR4, DDHD1, ENSG00000185960, EOMES, FLT1, HIPK3, LCORL, MAT2B, NLRP7, NSL1, POMP, RABGAP1L, SLC67A2, SLITRK5, SSR1, TMEM182, TMEM40, UBE3D
